Gene list: Principal sensory nucleus of the trigeminal
Species: Mus musculus
Database: Enrichr library Allen Brain Atlas
Set type: genes expressed above or below the brain average in a brain structure
Resource: http://www.brain-map.org/

Up-regulated or higher (301):
Glp2r, Isl2, Card9, Gdf2, Fhip2a, Clec11a, Cfap263, Faf1, Tmem167, Gemin7, Ubd, Coq10a, Ptpmt1, Cmc1, Kcnq4, Rnf183, Gjb5, Wdr59, Plcd4, Marveld3, Apoh, Parp12, Terf2ip, Pvalb, ZNF454,
Ipo11, Cdk1, Syt3, Taf3, Rnf115, Ubr7, Ifngr2, Cgrrf1, Nup42, Cst8, Apln, Srpra, Cimap1a, Hapln1, C19ORF25, Clec4a2, Pkd2l1, Renbp, Stk32a, Elmod3, Tfpi2, Pfn3, Gjb1, Fut7, Sanbr,
Cops9, Pkn3, Sdr9c7, Pglyrp2, Rnaseh2a, Timm8a1, Barx1, C2cd3, Spdef, Trim68, Gp2, Zbtb12, Myo1g, Nsun3, Pdgfd, Ifna4, Lgals1, Tal2, Vegfd, Fbxo40, Rhobtb1, Irx2, Lrp2bp, Ufm1, Gpr82,
Bcl2l15, Rab38, Rbm6, Arhgap36, Poc1b, Bpifc, Txk, LOC102723545, Fam8a1, Tspo2, Med4, Parva, CST9L, Pde1c, Tsen2, Hbp1, C14ORF37, Zc3h12c, Lypd4, Fbn2, Slc16a11, Atp1a4, Anxa4, Zmym1, Gucy2f,
Reep4, Anxa9, Txnip, Tyw1, Zfp654, Dis3l, Il12rb2, Myom2, Nop10, Nog, Samd4, Rhbdd3, Phox2b, Zdhhc3, Hpn, S100a3, Itgb1bp2, Cdc25a, Itga3, Gpr84, Oma1, Gen1, Mrap2, Xpnpep2, Dhx38,
Pstpip2, Commd5, Septin10, Asb13, Otop2, P2rx6, Pigh, Rorc, Cox15, Gsc, Qrsl1, Pigz, Dnai7, Amdhd2, Gtf2b, Slc25a15, Pthlh, Cast, Gdap2, Mms22l, Fstl1, C5ORF28, Top1mt, Vipr2, Ptger4,
Cenpq, Ccdc77, Bcl7b, Tesmin, Fermt3, Trabd, Dcaf5, Fgf18, Ethe1, Prap1, Adamts14, Sec13, Kcnk15, Adap2, Rassf10, SLCO1A2, Xaf1, Ubqlnl, Mthfd1l, Cd300lb, Nacc2, Gata3, Hapln4, Akap7, Kazald1,
Erich1, Fcer1a, Zmat1, Tlr7, Rilp, Sla2, Pfdn4, Nhlrc3, Jmy, Ank1, C6ORF120, Pear1, Plau, Nherf2, Kctd10, Hoga1, Arr3, Fgfr4, Evi2a, Mto1, Rabl2, Dmp1, Eps8l1, Lypd5, Dcaf10,
Egfl8, Ddx19b, Hif1an, Krtdap, Tlx1, Srgap1, Serpina7, Wfdc9, Slc45a3, KIAA1614, Rbak, Polg2, Phospho1, Hmgxb4, Irf1, Surf2, Or4k2, Kcnj13, Nr2f6, Pcdhb2, Hand1, Prr5l, Tmem213, Pcdhgb5, Hars1,
C6ORF141, Atpsckmt, Lss, Colec10, Gsr, Zcwpw2, Irag2, Scrt1, Ankib1, Prox2, Prps2, Dnai1, Fgd4, Ghrl, Cdhr3, Irak3, Pappa, Kank4, Mtap, Fap, Crybb1, Adss1, Megf11, Myadml2, Csad,
Rspo4, C14ORF93, Fbxo36, Prune2, Tmem207, L3mbtl4, Ctnnal1, Tgfbr2, Ndufs6, Pwwp3a, Pcolce2, Adcy4, Rnf216, Osbpl6, Dok7, H2aj, REG1B, Zfp41, Tk1, Ggh, Pacsin2, Hccs, Abhd16b, Tsen15, Il4ra,
Calcb, Ano7, Sarm1, Thg1l, Iqcf5, Traf3ip3, Orc5, Cblc, Ubap1, Peli3, Rps6kb1, Mucl3, Tnfrsf13b, ZNF226, Lmod2, Capn2, Spr, Fbln7, F10, Esyt1, Nrm, Frat2, Adsl, Apoc2, Socs4,
Tgfbrap1

Down-regulated or lower (300):
Aass Abcb4 Actn1 Adam10 Adam17 Afm Agap2 Aicda Ak4 Akna Ankrd39 Ankrd6 Apex2 Arfgap2 Ark2c Arl6ip5 Arpc2 Arpc3 Arsj Ascl1 Asnsd1 Aspm Avl9 Baiap2l2 Batf2
Bcl3 Bex4 Bmp3 Brip1 Bub3 C9ORF142 Cacna1d Cacna2d1 Cacnb3 Camkk2 Casr Cbll1 Ccdc138 Ccdc180 Ccdc90b Ccdc97 Ccnd1 Ccr6 Cd180 Cd300lg Cd69 Cdc42ep4 Cdca4 Cdh10 Cdh11
Cdk5 Cebpe Celf3 Celf4 Cgref1 Clcnkb Clint1 Clpx Cntln Col25a1 Col6a6 Col9a3 Copz1 Copz2 Cpne8 Crym Cul4b Cxadr Cxcr4 Cyp17a1 Cys1 Cyyr1 Dapp1 Dctn4 Dcx
Dedd2 Dph3 Ebi3 Eef1b2 Exoc3 Fads2 Fam117b Fam181b Fam76a Fer Flrt1 Fmnl3 Fosb Fxyd6 Galr2 Gapt Gfra3 Glce Gnai2 Gpc3 Gpr153 Gpr179 Grb2 Gria1 Grik5
Gstm1 Gucy1b1 Haus2 Hcfc1 Hoxd13 Hpcal4 Hspa12b Hspa13 Hspa2 Igf1 Igsf8 Ip6k2 Irf8 Jund Kat8 Kcna4 Kctd12 Khsrp KIAA1024L Klkb1 Lcn12 Ldha Leng1 Lin7c Lin9
Lingo2 Lmod3 LOC100506944 Lrrc8d Lrtm1 Lsp1 Ly6h Map3k2 Map3k8 Mbd6 Mc3r Mcfd2 Mcm2 Mdm4 Mex3d Mier2 Mmp16 Morn1 Mpzl1 Msh5 Mta1 Mtch1 Mvp Myo1b Nagk
Ncoa3 Ndufa7 Ndufb10 Neurl4 Nfkbil1 Nherf1 Nlrc4 Nos3 Nsd3 Nt5dc1 Nt5dc3 Nudcd1 Opn4 Or10q1 Or4k1 Or4k5 Or5a1 Or6n1 Os9 Osgin2 Otx1 P2rx2 Pamr1 Pcca Pcdhga10
Pcdhga11 Pcsk4 Pdcd1 Pdyn Pdzrn4 Pgrmc2 Phf13 Phf7 Phyh Pik3c2g Pja2 Pkd1l2 Plcb3 Plekhm1 Pmepa1 Pms1 Postn Pou5f2 Ppef1 Ppp1r14c Prmt2 Prok2 Prox1 Prpf18 Prph2
Prrc2b Psapl1 Psme3ip1 Ptprn2 Ptx3 Qprt Qtgal Ramp2 Rbbp9 Rbm15 Rc3h1 Rcn1 Rcor2 Rgma Rhbdl1 Rimklb Rin3 Ripk3 Rnf151 Rnf186 Rpl30 Rprm Rps6ka6 Rras2 Rrp15
RSPH3 Scn2b Scn3b Sec61b Selp Sema6c Senp2 Serp2 Sestd1 Sgsm2 Sh3rf1 Slc13a4 Slc1a3 Slc22a15 Slc25a44 Slc2a13 Slc39a6 Snap29 Socs3 Sox12 Sp4 Spcs2 Spef1 Spmap2 Spock3
Spred3 Srd5a1 Srd5a3 St8sia3 Syce3 Syngap1 Synpo T Tbc1d21 Tbx3 Tesk1 Tet2 Tfap2d Thsd4 Tln1 Tlr9 Tmed1 Tmem132d Tmem151a Tmem201 Tmem64 Tmem74 Tnfsf15 Tnfsf18 Toe1
Trim39 Trub1 Tspan11 Tube1 Txn2 Unc5d Upk3b Vldlr Vwa3a Wdr4 Wnt9a Xbp1 Xkr5 Zdhhc12 Zdhhc22 Zfp319 Zfp462 Zfp512b Zfp667 Zfyve16 ZNF25 ZNF3 ZNF384 ZNF804B Zw10
